Organism: Homo sapiens
Source: Harmonizome dataset GeneRIF Biological Term Annotations
Set type: biological term
Association: gene-biological term associations from literature-supported statements describing functions of genes
Measurement: association by literature curation

Genes (10):
CTSG, PRKCA, PRTN3, BPI, CRP, KRAS, PTPN22, COL3A1, CSF3, MPO

Gene set: anca
